Kinase: ULK1 (unc-51 like autophagy activating kinase 1)
Species: Homo sapiens
Database: KEA3, GTEx.coexp library
Content: genes co-expressed with the kinase across GTEx samples

Co-expressed genes (300):
ZNF33B, RAB40C, PCNT, WFIKKN1, KLHDC2, PPM1L, TTC28-AS1, ZNF865, KIAA0319L, LRRC47, ZNF524, PIK3CB, GTF3C1, TMEM175, URGCP, TBC1D17, USP21, DGCR2, HARS1, RNF31, ZNF142, CELF3, KDM5C, MPV17L, SLC25A27,
KCNJ11, NOL9, KSR2, HINFP, SLC25A14, AP1G2, TOLLIP-DT, FSTL4, LINC02035, GATAD2B, PPP1R3E, ZSWIM8, ZER1, RPAIN, E4F1, ZNF33A, IFNLR1, SNHG19, SPTB, PIP4P1, ARPP21, ILF3-DT, CASTOR3P, RXRA, ZNF446,
CDK5RAP1, FCSK, NMNAT3, GGT7, DOP1A, TUT4, CALCOCO1, FBRSL1, ABLIM2, PNPLA7, DACT2, SH3GLB2, CYB561D1, SAFB2, TECPR1, PTPN23, MARCHF9, TSNARE1, NAXD, MIR3936HG, TSC2, ATG2B, FBXL15, PTOV1-AS1, ELMOD1,
ULK3, TUBGCP6, ZNF133, NAPA, SHC2, R3HDM2, PRMT7, ZNF687, STRIP2, EGF, NOL3, SPSB3, DCAF8, BLCAP, GNAL, KLHL22, CIART, INO80B, LYSMD4, ABCC8, XAB2, IGSF22, EPS15L1, EPHB6, HSF4,
LIN7B, CPSF7, GIGYF1, DDX51, RORC, FBXO3, INSM1, EIF2B5, RFNG, GPR12, IL22RA1, FBXO10, HPS4, TAF6L, MAU2, UBAC1, EIF2B4, TBC1D30, GTF2IRD1, CNNM3, DPH7, PIDD1, PSMG4, XRCC1, PVRIG,
SAFB, SLC2A11, ZXDC, ZNF517, L3MBTL1, RPH3AL, NFIC, INSR, CECR2, TADA2B, KAT8, RUNDC1, PPP2R2D, KMT5C, FAM174B, GPR6, BCL7A, ZC3H6, ZC3H8, ENKD1, LINC01250, RIC3, NPRL2, NRG2, FHIP1A,
LCMT1, UBOX5, SUPT6H, IMPA2, PEX6, ACVR2B-AS1, IRGQ, ERVH48-1, GABARAPL1, ATG2A, PQBP1, ZNF7, NAT16, MTERF2, ZNF512B, RXRB, B3GALT5-AS1, TMEM63C, BRF1, NRF1, SETD6, DCTN3, ZNF554, P4HTM, ELP2,
MIR770, UBE4B, CXXC1, ING5, CTBP1, COCH, BICRA, GSTO2, RC3H1, PARP6, GRB10, SESN1, RANBP10, QTRT1, POLR3E, TRAPPC9, NSG1, EDC4, UBN2, TMEM120B, ZNF706, MZF1, SLC16A10, NAA16, VPS4A,
PICK1, BNIP3, PAXIP1-DT, BSDC1, KDM4B, WBP1, ZFTRAF1, NFKBIL1, LMTK2, PPP1R37, CES4A, PDPK1, VWA7, DRD2, STK25, NRN1L, ZNF335, RABL6, PSEN2, FBXL8, TBC1D8, LRSAM1, PANK4, ARFGAP2, DPH1,
DVL1, GRASLND, MACO1, C10orf95-AS1, LTO1, COG1, SGSM2, EXOC3, RALGDS, NTN5, OSBPL2, CIRBP, TNK2, ASPHD2, AMBRA1, TBC1D22B, SDR39U1, AKAP8L, MIB2, ANKZF1, HOMER2, MAP2K7, GTF3C5, OBSCN-AS1, NNAT,
PTOV1, ILKAP, MAPRE3, TUBGCP2, UNKL, PWWP2B, ENDOV, WDR24, C2CD2L, CERK, EMC9, UBALD1, DHPS, QSOX2, WASH2P, ZNF282, RORA, ANKK1, RRP12, KLHL21, ABHD16A, WDR59, CIAO3, UBE2O, RNF212,
CAMTA2, VPS39, VPS26B, RSAD1, CRY2, ABCA5, IRF2BP1, TOM1, RETREG3, HDAC5, AMPD2, TMEM198, NEURL4, VPS51, NOXA1, TNRC6B, SLC49A4, THAP7, DMAP1, USP20, TEF, TMEM52, KIFC2, SLC22A5, TSPYL2
